Organism: Arabidopsis thaliana
Source: Gene Ontology annotations
Aspect: biological process
Evidence codes: IBA biological aspect of ancestor; IMP mutant phenotype

Genes annotated directly (1):
- GLYI4 (Lactoylglutathione lyase / glyoxalase I family protein): involved in, IMP PMID:31652571; IBA

Further genes annotated to more specific terms (12):
AT1G67280, DJ1B, GLX2-1, DJ1A, GLX2-4, DJ1C, GLX2-5, GLY2, AT5G06580, AT1G08110, GLX1, DJ1D

GO term: cellular detoxification of methylglyoxal
Any process carried out at the cellular level that reduces or removes the toxicity of methylglyoxal. These may include chemical modification or transport of methylglyoxal away from sensitive areas and to compartments or complexes whose purpose is sequestration of the toxic substance.
Identifier: GO:0140041
Parent terms: is a cellular detoxification of aldehyde; part of cellular response to methylglyoxal
Child terms with annotated genes: methylglyoxal catabolic process (12)
